ZNF517 (zinc finger protein 517)
Homo sapiens, ChEA3 tissue library, lymphatic

Content: genes co-expressed with the factor in samples of this tissue

Co-expressed genes (300):
ZNF653 PTOV1 CCDC61 SH3GL1P3 XAB2 MIR1199 LRSAM1 ZNF513 ANKZF1 TLE5 PSD PPP1R3F STX4 ZNF76 SCNN1D ADAMTSL5 IFFO1 HAGHL CLASRP PCSK4 CC2D1A LMTK3 TUT1 POLRMT MAP3K10
SHARPIN ZNF692 CCDC159 RNPEPL1 MFSD12 MAPRE3 TJAP1 PMM1 AUP1 ULK3 IFT27 MAN1B1 STIMATE-MUSTN1 KRABD3 CCDC154 LDB1 TEX264 FXR2 CCDC78 ACTR5 PTPN23 ECSIT THPO ZNF707 ACADVL
TRAV8-2 TMEM129 DNAJA3 GPX4 ATRIP UBE2M GMEB2 TSC2 RUSF1 GAL3ST1 SLC35D2 C11orf52 C3 AQP11 CCDC124 SUGP1 SLC29A2 INO80B MARK4 NTHL1 ANXA11 TRAV16 RANGAP1 ILKAP LZTR1
RNF167 ASIP RPL28 SGSM3 EVI5L OVGP1 RNF31 DAZAP1 INO80E TSNARE1 RPS16 SMYD5 SYN1 SPAG4 PLCG1 LEMD2 TIMM44 IL11RA FKBP8 VASP IPO13 GUK1 MAPKAPK2 CNNM3 MAP7D1
KLHL17 CD81 DHX34 LRRC23 RNF25 B4GALT7 LYG1 ATP6V0C ZNF213 UBXN6 TMEM219 PCYT2 TMEM176B RABAC1 LMF2 CHRDL2 DYRK1B GSTK1 TREM2 FCN3 ZDHHC7 NELFB PLA2G4B LRRC56 EPO
ZNF777 MCF2 PITPNM1 PABPN1L SAT2 LLGL2 ARPC4-TTLL3 ZNF34 BEX1 DNAJC4 SLC2A4RG PGC RNF130 RAB11FIP3 S100A6 RASGEF1C TAB1 RP11-146E13.5 PPP6R2 TH SPMIP6 RP11-343C2.11 RASGRP2 TYSND1 KAT8
SCRIB DEFB124 RP11-296A16.1 S100A9 RP11-497J7.2 CPSF4 PFN4 ZNF833P TRPC4AP UNC45B RP5-874C20.8 PNPLA6 RANBP10 ZNF444 INMT-MINDY4 ACBD4 ACAP1 PRCC TRIM11 LRRC24 SLC4A3 IGHV5-51 FZR1 AMPD1 IRF3
BAP1 EPN1 EML3 DUS1L DDRGK1 TRIM8 RGS14 IGLV8-61 COLEC11 MED24 GIGYF1 MYL2 FRMPD4 EIF2D RP11-730G20.2 PRDX5 PARP6 PEX14 DDX51 TAFAZZIN CNOT3 TBC1D10B SLC25A42 CEP164 OLFM2
NAA80 SH3BP5L CTD-2369P2.10 OCEL1 RARRES2 PTPRN ZFYVE27 RP11-578F21.6 PARD6A RNF215 MKX SLN BEGAIN HAGH ARFIP2 SLC27A3 CDAN1 ATP13A1 TNNT2 GFAP KLC4 ARHGEF16 DDX24 CFAP46 NOC4L
TCF25 FLYWCH1 KRI1 HDAC10 FHIP2B TMEM175 ARRDC2 MUTYH GRIN2C KCNQ4 APBA3 FAIM2 GNB2 PPIB C11orf68 XPNPEP2 DLST NCAPH2 ATG16L1 HCN2 PPP1R12C SERPINF1 GHDC SLC2A8 GGT7
CDK5RAP1 TMEM59 LA16C-60H5.7 RNF220 PPP6R1 TRIM28 MAPK8IP3 GET3 NAT9 PGLS EBF4 CCDC136 SNAPC4 DUS3L ELMO3 TMCO6 CIAO3 GLYATL2 FGF16 CRELD2 AMPH ZNF18 TMEM161A LRRC45 ESRRA
RRBP1 PPAN AKAP8L CSNK1G2 TBC1D9B TNNI1 PAN2 ENTPD6 SNRNP70 SIRT2 IRX6 MFGE8 UBE2J2 ATP5MF-PTCD1 EBF3 TACO1 ATAD3B DCAF15 ADCK2 FAM219A AC007192.4 TBKBP1 STMN2 ZNF276 ZFYVE28
